PD218368
Homo sapiens, Probes & Drugs

Targets (4):
- ADRA2A (adrenoceptor alpha 2A): biochemical pActivity 5.36
- ADRA2B (adrenoceptor alpha 2B): biochemical pActivity 5.36
- ADRA2C (adrenoceptor alpha 2C): biochemical pActivity 5.36
- PNMT (phenylethanolamine N-methyltransferase): biochemical pActivity 6.25
